Disease: autosomal dominant Ehlers-Danlos syndrome, vascular type
Species: Homo sapiens
Database: GenCC gene-disease validity submissions
Identifier: MONDO:0007524

Genes (1):
- COL3A1 (collagen type III alpha 1 chain): strong (autosomal dominant, Genomics England PanelApp); strong (autosomal dominant, Labcorp Genetics (formerly Invitae)) PMID:16012458 PMID:24922459; definitive (autosomal dominant, Laboratory for Molecular Medicine); definitive (autosomal dominant, G2P) PMID:1357232 PMID:1496983
